Organism: Mus musculus
Source: Gene Ontology annotations
Aspect: biological process
Evidence codes: IEA electronic annotation

Genes annotated directly: involved in, IEA (4):
Smad5 Smad9 Smad1 Smad3

Further genes annotated to more specific terms (184):
Ltbp4, Nfia, Itgb6, Eid2, Cited1, Ltbp3, Chrdl1, Zfyve9, Fshb, Lef1, Creb1, Wfikkn1, Smad2, Cdh5, Mirlet7b, Scube2, Tgfb1, Sack1g, Acvr1, Inhba, Lefty1, Arap1, Smurf1, Acvr1b, Tgfb2,
Msx2, Trp53, Bmp2, Gdf6, Atf2, Ccn3, Rgcc, Nog, Cdkn2b, Mirlet7f-1, Twsg1, Fermt2, Appl1, Usp9x, Zfp128, Acvr2a, Scx, Bmp4, Rgma, Prmt1, Egr1, Cited2, Erfe, Src, Mir23a,
Mapk3, Itgb8, Fos, Col3a1, Col1a2, Tgfbr2, Bmp10, Scube1, Bmp8a, Dlx5, Adam9, Mirlet7f-2, Mstn, Smad7, Sostdc1, Mir147, Tmem100, Tmem119, Gdf5, Fut8, Tnrc6c, Selenon, Slc39a5, Jun, Ror2,
Bmp8b, Hpgd, Foxh1, Megf8, Amhr2, Zic2, Arrb2, Bmp5, Inhbb, Bmpr2, Cripto, Pparg, Dsg4, Mir210, Bmp7, Bmpr1b, Ext1, Mir145b, Dab2, Gdf1, Hipk2, Pml, Zcchc12, Hjv, Zmiz1,
Ccl2, Ddx5, Smad4, Smpd3, Eng, Mirlet7a-1, Msx1, Pdcd4, Lefty2, Il13, Mir145a, Ero1a, Zyx, Gdnf, Tgfb3, Acvr2b, Mir16-1, Ecsit, Tab1, Acvrl1, Mirlet7d, Wfikkn2, Gdf3, Spi1, Itgb5,
Chrd, Map3k7, Wnt3a, Bmp6, Usp15, Ptk2, Sirt1, Lrrc32, Gcnt2, Lrp1, Smad6, Il13ra2, Scube3, Gdf2, Tgfbr1, Atf3, Lgals9, Skil, Nlk, Dlx3, Hivep1, Mir125a, Cldn5, Map3k1, Parp1,
Dcp1a, Bmpr1a, Acvr1c, Mir143, Fst, Stat3, Runx2, Hfe, Tgif1, Mir329, Appl2, Cytl1, Pxn, Cfc1, Mir122, Ptprk, Tgfbr3l, Tgfbr3, Ltbp1, Id1, Comp, Gdf11, Etv2, Bambi, Rgmb,
Ndp, Tgif2, Dusp22, Inhbe, Bmper, Gdf7, Nodal, Vsir, Wnt1

GO term: transforming growth factor beta receptor superfamily signaling pathway
The series of molecular signals initiated by an extracellular ligand binding to a member of the transforming growth factor receptor superfamily, and ending with the regulation of a downstream cellular process, e.g. transcription.
Identifier: GO:0141091
Synonyms: TGF-beta receptor superfamily signaling pathway; TGF-beta receptor superfamily signalling pathway; TGFbeta receptor superfamily signaling pathway; TGFbeta receptor superfamily signalling pathway; transforming growth factor beta receptor superfamily signalling pathway
Parent terms: is a cell surface receptor protein serine/threonine kinase signaling pathway
Child terms with annotated genes: transforming growth factor beta receptor signaling pathway (100); BMP signaling pathway (94); activin receptor signaling pathway (29)
